Set: male infertility
Species: Homo sapiens
Database: Harmonizome dataset DISEASES Text-mining Gene-Disease Association Evidence Scores
Set type: disease
Association: gene-disease associations from automated text-mining of biomedical literature
Measurement: association by text-mining

Genes (753):
DAZ2 DAZ1 PRM1 DAZL PRM2 USP26 GNRH1 CDY1B USP9Y CFTR CDY1 TNP2 SRY AR FSHR RBMY1A1 CATSPER2 CATSPER1 STRA8 ACR PLCZ1 HSFY2 HSFY1 SYCP3 AKAP4
PRDM9 DPY19L2 DDX25 TNP1 DDX3Y CDY2A DDX4 TAF7L HSPA2 EPPIN TXNDC8 SEPTIN12 H2BW1 GTF2A1L SHBG PRL TEX11 TXNDC2 SPEM1 DNAH5 MOV10L1 TSPY1 UBE2B GGN SPATA16
KCNU1 DAZ3 RBMXL2 AMH ZMYND15 ZFY STAG3 EIF1AY TSPY3 TSPY10 CSTF2T UTY PGAM4 CREM AKAP3 POLG LRWD1 DNAI1 KLHL10 CLGN HOOK1 TEKT2 KRTAP9-3 NXF2B NXF2
CNOT7 MTHFR STRCP1 STRC TSSK2 INSL3 DNALI1 FSHB LDHC PIWIL1 SOX8 NME8 GPX4 DNTT PIWIL2 SPATA12 ZFX TEX101 ACP3 SPO11 SYCP2 GDF6 PAIP2B CDADC1 GALNTL5
PGAP1 SLC9C1 DNAAF1 CNTROB SPAG16 SIRPG SYCP1 DPY19L3 OR8U3 CATSPER4 GAPDHS TSSK6 AMHR2 DNAAF11 SOD2 SPATA25 ADGRG2 MSH4 PIWIL4 DNAH9 SEMG1 GSG1 GTSF1L DNAAF3 WBP2NL
GARIN1B TEX13B TMEM225 RNFT1 SPACA4 RPS4Y2 OR2W3 SEMG2 MSH5 NANOS1 GSTM1 CLDN11 UBE2A ETV5 ZP3 ESR2 GPX1 DNAH11 DCAF12L1 TMEM95 SPATA4 DNAH12 DNAH14 ODF1 STPG2
ADAM2 TEX15 TSPYL1 GPX5 H1-7 AMELY RNASE10 TYSND1 DEFB126 SPAG17 RIMBP3 CATSPER3 TGIF2LX TCP11L1 CCDC73 DEPDC7 PPP1CC SLC10A7 GSTT4 GSTT1 AURKC SPAG6 MSH6 ENO4 TF
MLH3 QSER1 CFAP161 SPATA3 NANOS2 DNAL1 PRMT6 PICK1 DYNC1H1 CRISP1 SNRPN HORMAD1 CEP131 SLC10A6 ZPBP DAZAP1 BRDT TM9SF2 TEX13A PRSS37 SPAG11B TPST2 CMTM2 BMP8A DEFB106A
CAPN11 DNMT3L SLC26A8 CAT TSKS TMEM270 CSTF3 IZUMO1 SPATA22 ZFP91 NSUN7 VCL INHA SOX5 FSCB ADCY10 GFRA1 WIPF3 TEKT5 RBMXL1 CCNA1 RGS22 CHDH ZNF253 CLDN10
ROPN1L CRISP2 UTP14A KITLG NR0B1 MEIG1 LSM12 MND1 RBMX TGIF2LY SYCE2 SPMAP2 EDDM3B PRND ESR1 TBC1D20 FANK1 PAIP1 CSNK2A2 TDRD9 SEM1 LMTK2 CALR3 MAN2A2 GDNF
MEI1 SPATA17 PANK2 TTLL1 KDM5D DRC9 SNRNP70 SPAM1 TDRD3 LSM6 TSSK4 PUM2 NLRP14 RPS4Y1 HECW2 DNAI2 OCLN SBF1 PCSK4 DRC4 CDH18 LIPE KATNAL1 SPAG4 TEX14
DMRT1 PAEP CD79A DDX19B OXCT2 AMELX PAIP2 KHDRBS1 CSN1S1 PEX10 GJA1 NECTIN2 CTCF CRYM SELENOS UBE2H SPAG8 MLH1 DRC2 CDYL UBQLN3 FKBP6 RABL2A CLDN3 RABL2B
RACGAP1 CECR2 OSTF1 SOHLH1 PRM3 GSTA3 LHX1 PRLH GSTA2 GSTA4 OAZ3 MTRR OLA1 SPINK2 NR5A1 KLK3 GSTA1 DPCD FTHL17 DEFB129 RAPGEF6 TEKT1 FASLG CYP1A1 CYP21A2
ALPG TSBP1 WDR20 TAF7 HSFX2 HSFX1 CIRBP DNAH1 LHCGR LHB PIWIL3 DICER1 ESX1 HPGDS ALPP SOX9 ALPL ROPN1 SLC25A31 SYCE1 CYP19A1 BOLL CRYGN ANXA5 SOX3
TXN YBX2 HSPA4L ART3 FKBPL TPST1 RAB3GAP2 SLC22A14 DNAJB6 GAPDH OSBP2 LEP HORMAD2 PKD1L1 KRT18 NOSTRIN PARD6B VCY1B VCY CASP3 ALG11 SECISBP2 MAEL CLDN2 ACRV1
CDC42BPA NFYC STAR PSMA3 EPB41L2 BBS7 CLK3 POU3F1 RXFP2 SPTA1 RAB5C CADM1 FAM111A CAMK4 RPLP1 HIBADH CLPX CLDN8 SPRY4 VAMP4 PARP2 GSR DEFB106B TERT AHRR
XAB2 SOHLH2 DDX47 THOP1 NUPR1 PIP PSG2 ARHGAP20 PDE11A KCNK17 SLC39A5 CKMT1A MIRLET7D POMC MLN SMCP P2RX1 UBR2 GLOD4 NANOS3 SERBP1 SLC13A3 BCL6B TSC22D3 EIF3M
MPZL2 DYNLT3 ATF7IP HSD17B3 NME7 PRRG4 CKMT1B PGC TDRD1 PROX2 PSMC3IP DMWD LPAR4 SRSF6 OSTM1 SEPTIN14 PFDN5 MNX1 COX4I2 BICC1 CCDC39 PSMC3 GNAO1 IGF1 KIF18A
CLNS1A PATZ1 CPEB1 SNRPE CACNA2D1 SPEF2 CADM4 CHD5 GOPC TJP1 AHR H2AX RSPH4A SLC26A7 MAP1S PEX5 SERPINA5 HOXC11 OSCP1 STRBP SMC3 INPP5B MIR15B H1-5 HGS
GNA13 NOS3 LY6K USP9X SRSF4 DHH CTCFL OGG1 ATP5F1E CDH2 ZMYND10 DCXR SYPL1 PTER GNA12 SLC26A5 C2CD4B PCDH17 GNRHR IL1B SLCO6A1 KDM3A ZAN GART BPGM
FTMT PLK4 CRYBA2 IGF2 ZNF165 PGAM2 VDAC3 GPER1 BIRC5 TMPO CD320 AVEN SEPTIN5 RGN PPM1G SLC26A9 MYO5A ACSBG1 SMAD5 LBR KCNK5 UAP1 XRCC1 PON1 PRSS21
RPL19 PYGO2 TMX1 PHB1 TSGA10 TMTC1 CCT5 ANGPTL1 CNTLN H4C1 H4C15 H4C3 H4C2 H4C6 STK17B H4C8 H4C9 H4C11 H4C12 H4C4 H4C5 THOC1 H4C14 PARK7 ALB
H4C13 H4C16 SLC6A20 BSND PGAP3 SLC19A2 AGO2 EHD1 UCHL5 TTL DNAH8 MRC1 PDIA3 NKX1-1 KIF27 ATP2B4 PISD IGF2R CLCN3 RANBP1 HIPK3 SRSF9 CENPV NEK1 PSMB1
TUBA1C CCNB1 CNDP2 NECTIN1 CD9 PPP1R10 IL1A HOXD11 H3-3A H3-3B RPGR PDLIM2 FGF9 ACSL3 RAD23A HSD17B4 PGAM1 RAB18 PCNA HYDIN CCL14 WNT8B MAGEA9B GANC MAGEA9
NOBOX RBM5 EPAS1 BBS4 RGPD3 ING2 TEP1 NFE2L2 FST ADAD1 HNRNPH1 FOXA3 CDC25A GGPS1 SELENOW CRYBB3 AASS GLA TP53 OSBP NFYB SOX10 TRPC3 MTR TTBK2
LTF BAK1 USP5 CLPP RAB27B LGALS3BP TRPC6 DDX3X KMT2E PXT1 PA2G4 FOXI1 EGR4 SPAG9 TSPO TAS2R38 ZNF384 CYP11A1 BBS2 SETDB1 ARRB2 UCHL3 BMP4 CTNS RASGRF1
MIER1 MAN1A1 EREG HNRNPL PACRG GNRH2 AP2B1 CENPE POLD1 RBM15 HSD3B2 DKKL1 CYP2R1 SLC43A2 SET NPHS2 NDRG2 TDRD6 ECM1 DDR1 AKR7A2 DYNC1I2 SORD MRI1 H2AC7
H2AC14 H2AZ2 H2AB2 MACROH2A2 H2AB1 H2AJ H2AC12 ATAD3A H2AC17 H2AC4 H2AC8 RHOB H2AC11 PDZK1IP1 BUB1B AZGP1 MACROH2A1 MGAT4C PSG9 KRT10 COX10 CBX3 SIX5 OVGP1 MYLIP
PIK3R3 IFT122 ESPL1 HSF2 IL1R1 LIMK2 BRD3 RBM3 EIF4B CYP26B1 FOXA1 HMBS DBT GNB1 SIRPA TSKU NOVA2 PGM1 PRDX1 TFPI2 DPP6 CARD17P GAS6 APOD TBPL1
CEACAM1 GYPE DDX20 UROS TKTL1 RAD50 ATP6AP1 SRD5A2 FBXO32 GATA2 JAM3 PCDH10 NRIP1 A1BG CCNE1 TMEM245 METTL13 HLA-DPB1 MTM1 SIRT3 KDM5C NDUFA5 ANOS1 MRE11 TRH
SNRPA STS CLCN2
